# PTPN4

Organism: Homo sapiens
Source: Harmonizome dataset Pathway Commons Protein-Protein Interactions
Set type: interacting protein
Association: protein-protein associations from low-throughput or high-throughput protein-protein interaction data
Measurement: association by data aggregation

protein tyrosine phosphatase, non-receptor type 4 (megakaryocyte). The protein encoded by this gene is a member of the protein tyrosine phosphatase (PTP) family. PTPs are known to be signaling molecules that regulate a variety of cellular processes including cell growth, differentiation, mitotic cycle, and oncogenic transformation. This protein contains a C-terminal PTP domain and an N-terminal domain homologous to the band 4.1 superfamily of cytoskeletal-associated proteins. This PTP has been shown to interact with glutamate receptor delta 2 and epsilon subunits, and is thought to play a role in signalling downstream of the glutamate receptors through tyrosine dephosphorylation. [provided by RefSeq, Jul 2008] (NCBI Entrez Gene Database, 5775)

Genes (22):
- ABL1 (ABL proto-oncogene 1, non-receptor tyrosine kinase)
- NRF1 (nuclear respiratory factor 1)
- MGMT (O-6-methylguanine-DNA methyltransferase)
- EEF1A1 (eukaryotic translation elongation factor 1 alpha 1)
- E2F1 (E2F transcription factor 1)
- NCK1 (NCK adaptor protein 1)
- TK1 (thymidine kinase 1)
- GRID2 (glutamate ionotropic receptor delta type subunit 2)
- TAF1 (TATA-box binding protein associated factor 1)
- RB1 (RB transcriptional corepressor 1)
- ATRX (ATRX chromatin remodeler)
- CRK (CRK proto-oncogene, adaptor protein)
- FYN (FYN proto-oncogene, Src family tyrosine kinase)
- GRB2 (growth factor receptor bound protein 2)
- ZZEF1 (zinc finger ZZ-type and EF-hand domain containing 1)
- GRIN2A (glutamate ionotropic receptor NMDA type subunit 2A)
- HNF4A (hepatocyte nuclear factor 4 alpha)
- PRSS1 (serine protease 1)
- EEF1G (eukaryotic translation elongation factor 1 gamma)
- PIK3R1 (phosphoinositide-3-kinase regulatory subunit 1)
- LPL (lipoprotein lipase)
- KAT5 (lysine acetyltransferase 5)

Link: http://www.ncbi.nlm.nih.gov/gene/5775
